Disease: primary ciliary dyskinesia 1
Species: Mus musculus
Database: Alliance of Genome Resources disease annotations
Description: A primary ciliary dyskinesia that is characterized by autosomal recessive inheritance with outer dynein arm defect and in about half of patients situs inversus and has material basis in compound heterozygous mutation in the DNAI1 gene on chromosome 9p13.
Identifier: DOID:0110594
Synonyms: CILD1; primary ciliary dyskinesia 1 with or without situs inversus
Parent terms: is a primary ciliary dyskinesia
Evidence codes: IEA electronic annotation; TAS traceable author statement

Associated genes (1):
- Dnai1 (dynein axonemal intermediate chain 1): implicated, TAS (Dnai1<b2b1526Clo>); TAS (Dnai1<b2b284Clo>); TAS (Dnai1<tm1.1Leo>) PMID:19675306 | implicated via orthology, IEA based on DNAI1 (Hsa)
